Cercopithecus ascanius: curated Gene Ontology annotations
Source: UniProt-GOA
Evidence codes: ISS sequence or structural similarity

C-C chemokine receptor activity (molecular function, GO:0016493)
- CCR5 (C-C chemokine receptor type 5): enables, ISS

external side of plasma membrane (cellular component, GO:0009897)
- CCR5: located in, ISS

plasma membrane (cellular component, GO:0005886)
- CCR5: located in, ISS
